GO term: snoRNA transcription by RNA polymerase II
Species: Saccharomyces cerevisiae S288C
Database: Gene Ontology annotations
Description: The synthesis of small nucleolar RNA (snoRNA) from a DNA template by RNA polymerase II, originating at an RNA polymerase II promoter.
Identifier: GO:0001015
Synonyms: snoRNA transcription from an RNA polymerase II promoter
Parent terms: is a transcription by RNA polymerase II; is a sno(s)RNA transcription
Aspect: biological process
Evidence codes: IDA direct assay; IMP mutant phenotype

Genes annotated directly (4):
- CTR9 (Ctr9p): involved in, IMP PMID:16246725
- RTF1 (RNA polymerase-associated protein): involved in, IMP PMID:16246725
- TBF1 (Tbf1p): involved in, IDA PMID:20513435; IMP PMID:20513435
- PAF1 (Paf1p): involved in, IDA PMID:16246725; IMP PMID:16246725
